Organism: Nakaseomyces glabratus CBS 138
Source: Candida Genome Database phenotype annotations

Genes whose perturbation gives this phenotype (6):
- CAN1: null, haploid, classical genetics PMID:38903792
- SUM1 (Sum1p): null, haploid, classical genetics PMID:23651300
- YBP1 (Ybp1p): overexpression, haploid, classical genetics PMID:21844193
- RFM1 (Rfm1p): null, haploid, classical genetics PMID:23651300
- HST1 (HST1): null, haploid, classical genetics PMID:23651300
- ORI1: overexpression, haploid, classical genetics PMID:33101372

Phenotype: oxidative stress resistance: increased (hydrogen peroxide)
Parent terms: is a oxidative stress resistance: increased
